transcription by RNA polymerase III
Xenopus tropicalis, Gene Ontology annotations

The synthesis of RNA from a DNA template by RNA polymerase III, originating at an RNAP III promoter.

Identifier: GO:0006383
Synonyms: transcription from Pol III promoter; transcription from RNA polymerase III promoter
Parent terms: is a DNA-templated transcription
Child terms with annotated genes: transcription initiation at RNA polymerase III promoter (8); termination of RNA polymerase III transcription (1); 5S class rRNA transcription by RNA polymerase III (3); snRNA transcription by RNA polymerase III (6); tRNA transcription by RNA polymerase III (5)
Aspect: biological process
Evidence codes: IBA biological aspect of ancestor; IEA electronic annotation; ISS sequence or structural similarity

Genes annotated directly (4):
- gtf3c3 (general transcription factor IIIC subunit 3): acts upstream of or within, IEA | involved in, IBA
- tbp (TATA-box binding protein): acts upstream of or within, ISS
- gtf3c6 (general transcription factor IIIC subunit 6): acts upstream of or within, IEA | involved in, IBA
- dlx4 (distal-less homeobox 4): involved in, IBA

Genes annotated directly: acts upstream of or within, IEA (6):
- polr3k (polymerase (RNA) III (DNA directed) polypeptide K, 12.3 kDa)
- polr3gl (polymerase (RNA) III (DNA directed) polypeptide G (32kD)-like)
- polr3g (polymerase (RNA) III (DNA directed) polypeptide G (32kD))
- polr3f (polymerase (RNA) III (DNA directed) polypeptide F, 39 kDa)
- polr3b (polymerase (RNA) III (DNA directed) polypeptide B)
- polr3d (polymerase (RNA) III (DNA directed) polypeptide D, 44kDa)

Further genes annotated to more specific terms (17):
gtf3c5, snapc3, polr2f, snapc4, bdp1, snapc1, polr2e, crcp, snapc5, gtf3c4, gtf3c2, ice2, gtf3c1, polr3a, polr2l.2, ice1, polr3h
